Profound Hearing Impairment
Homo sapiens, Harmonizome dataset DisGeNET Gene-Disease Associations

A profound (essentially complete) form of hearing impairment. (Human Phenotype Ontology, HP_0012715)

Link: https://www.disgenet.org/browser/0/1/0/C4022756
Set type: disease
Association: gene-disease associations curated from genetic association studies
Measurement: genetic association by data aggregation from genome-wide association and other genetic association studies

Genes (7):
KCNQ4 OTOF GJB3 SLITRK6 EPS8 GJB2 LMX1A
